chemical compound accumulation: increased (non-polar lipid)
Saccharomyces cerevisiae S288C, Saccharomyces Genome Database phenotype annotations

Parent terms: is a chemical compound accumulation: increased

Genes whose perturbation gives this phenotype (3):
- AGC1 (citrin): null, classical genetics, stationary phase, null displays an increase in neutral lipids, as fat utilization is decreased in stationary phase PMID:31936501
- GPD1 (glycerol-3-phosphate dehydrogenase (NAD(+)) GPD1): null, classical genetics, stationary phase, null displays an increase in neutral lipids, as fat utilization is decreased in stationary phase PMID:31936501
- LDH1 (triacylglycerol lipase): null, classical genetics, cells grown on media containing oleic acid as the sole carbo, excess accumulation of non-polar lipids PMID:21478434
